dimethylallyltranstransferase activity
Homo sapiens, Gene Ontology annotations

Catalysis of the reaction: dimethylallyl diphosphate + isopentenyl diphosphate = (2E)-geranyl diphosphate + diphosphate.

Identifier: GO:0004161
Synonyms: dimethylallyltransferase activity; geranyl diphosphate synthase activity
Parent terms: is a prenyl diphosphate synthase activity
Aspect: molecular function
Evidence codes: EXP inferred from experiment; IBA biological aspect of ancestor; IEA electronic annotation

Genes annotated directly (2):
- FDPS (farnesyl diphosphate synthase): enables, EXP PMID:16684881; IEA; IBA
- GGPS1 (geranylgeranyl diphosphate synthase 1): enables, IEA
